Organism: Mus musculus
Source: Enrichr library Allen Brain Atlas
Set type: genes expressed above or below the brain average in a brain structure
Resource: http://www.brain-map.org/

Up-regulated or higher (301):
P3h1, Col5a2, S100a6, Med27, Lrrc40, Gpr101, Riok1, Mpzl2, Myl12b, Plcd1, Taf9b, Pgr, Otp, Pold2, Dlx1, Sdc2, Cst11, Accs, Tex9, Sox11, Eaf2, Itih3, Wif1, Alpk1, Psmg2,
Plxnc1, C16ORF52, Pdik1l, Gca, Derl2, Dock7, Adat2, Zpbp, Nup155, Dcbld1, Gzmk, Aarsd1, Lars2, C19ORF43, Mogat1, F3, Rnase10, Reg3g, Smc1b, Rpgr, Art5, Recql5, Cnn1, Kera, Il4,
Rnh1, Cd63, Mafk, Tle2, Miox, Kiss1, Sardh, Gsta3, Ephb4, Sectm1b, Zfyve19, Dpm3, Sptlc3, C4ORF51, Esr1, Cpa5, Rabl2, Pts, Shroom1, Agrp, Shisa2, Krt17, Hoxd10, Opn4, Zfp551,
Dnase2a, Cdk20, Tex28, Dapl1, Zfp580, Tmc6, Meox2, Hyal4, Supt7l, Pcsk1n, Scnn1a, Popdc1, Frg1, Nit2, Lepr, Mc3r, Mtmr10, Fzd5, Gucy2c, Efna5, Fzd8, Hdc, Calr3, Rnf138, ZNF205,
Rnf139, Galm, Parp8, Adamts1, Sdc4, Spats1, Esyt3, C11ORF91, Kif18a, Nudcd2, Hook3, Stat5b, Rsu1, CYP4F22, Il13ra1, Gpr174, Rnf128, Kif6, Slc6a6, Zdbf2, Ccn4, Pdilt, Parp12, Rnf170, Tex11,
Ssbp4, Plagl1, Rnase9, Tac2, Kcna5, Slc18a2, Frzb, Itln1, Sft2d2, Hrh4, Ets2, Tmem168, Hdac7, Dnajc16, Tmprss11d, Msrb2, Polq, Spink5, Crabp1, Egf, Ears2, APOBEC3B, Arpc1b, Stat3, Ghrhr,
Gpc4, Kif17, Slc5a11, Gdpd2, Rfx7, Slc35e4, Epyc, Adi1, Amigo2, Enkur, Mrgprx2, Sytl4, Cul7, Efhd1, Nkain4, Gpr35, Vma22, Cyp26a1, Hemgn, Ripk3, Slc15a2, Pkp3, Me2, Ufsp1, C6ORF211,
Fbxl12, Isl1, Htr6, Plac1, Lad1, Rpl12, Mpo, Ralgps2, Asb4, NAT6, Tmem176a, Col6a2, Ar, Fbxo8, G3bp1, Lox, Nupr1, Mesd, Fcer1g, Ccnb1, Cd9, Rfx1, Ryr3, Cartpt, Sgpp1,
Ppox, C21ORF62, Gabrq, Bcl3, Mycbpap, Tgfbr1, Alkbh3, Slamf1, Cdc25c, Maob, Clcc1, Lztfl1, Eppin, C2ORF68, Nipsnap3a, Dio2, Tnrc6a, Tmem176b, Crip1, Myom3, Tmem160, Cln3, Il17b, Npy, Pmch,
Serping1, Mael, Baz2b, Arhgap36, Slc25a32, Msto1, Magel2, C19ORF47, Nipal4, Ptpro, N4bp2, Slit2, Arl6, Atf7, Col4a3, Aimp2, Gpx6, Tapbpl, Prmt6, Fgf3, Sell, Lrtm1, Rbl1, Il17re, Bsx,
Il17rc, Slc5a3, Vil1, C11ORF85, Odad1, Trim28, Csta1, Bcl2l10, Cldn22, Nr5a1, Mlc1, Mtrf1l, C14ORF180, Ttc4, Ctsz, Ccdc15, Mtm1, Cfd, Cbx5, Slc17a2, Nipal2, Pomc, Trp53rkb, Slc2a4, Gpx3,
Stx3, Birc5, Vwa3a, Cyp1a1, Smad5, Acer3, Slc33a2, Ostc, Grap2, Plac8l1, Pcdhb14, Cited1, Cpa1, Adgrv1, C8ORF37, Fezf1, Iah1, Sfxn1, Cd4, Pou2af1, Degs2, Lrrc18, Isg15, Sla2, Hes7,
Gna15

Down-regulated or lower (300):
Aars1, Abcf2, Abcg1, Acbd5, Aco2, Acta2, Adamts16, Adamts4, Adgrg1, Adprhl1, Ahcyl1, Akt3, Amd1, Ank, Asap2, Atg4c, Atp2b2, Atp5f1c, Atp5mg, Atp5mk, Atrx, Atxn7l3, Borcs8, C11ORF87, C12ORF5,
C14ORF2, C14ORF93, C15ORF59, C17ORF62, C2ORF70, Cacng2, Cacng7, Cadps, Cbx8, Ccdc124, Ccdc85b, Ccdc87, Ccdc91, Ccdc92, Ccnt2, Cct3, Cd207, Cdk16, Cdk5, Cdk8, Cds1, Cend1, Cerk, Cited2, Ckm,
Cltc, Cnnm2, Cnot2, Cntnap1, Col11a2, Copz2, Coro6, Cox6a1, Coxfa4, Cplx1, Cul3, Cwc22, Ddx1, Ddx17, Depdc5, Dnaja2, Dnajc27, Eeig1, Efhd2, Ehd3, Elavl3, Enpp6, Eogt, Epha10, Eprs1,
Ercc1, Ezh2, Fabp2, Fam131b, Fbxo34, Fbxo44, Fbxo7, Fgf12, Flt3, Flvcr2, Fmr1, Fn3k, Foxd2, Gadd45gip1, Galnt6, Gdap2, Gde1, Cycs, Golga1, Got2, Grid2ip, Gspt1, Gucy1a2, Haao, Hcfc1r1,
Heg1, Hexim1, Higd2a, Hmx2, Hs6st1, Hsd17b7, Ift70b, Impa1, Inpp5j, Insig2, Ints5, Kcna1, Kcnc3, Kcnk9, Kcnq2, Kdm3b, KIAA1549L, Klf13, Klhdc8a, Klhl4, Klrd1, Klrg1, Kmt5a, Krt12, Krt222,
Krt26, Letm1, Lgi2, Lgi3, Lin52, Llgl1, Lrpprc, Ltb, Map1lc3b, Mapk8, Marchf5, Lpcat4, Mdga1, Mecr, Megf9, Mgat5b, Mgst3, Micall1, Mob4, Mphosph8, Mphosph9, Mrpl3, Mrpl49, Mrpl58, Mrps18a,
Mrs2, Mtg1, Mtnr1b, Mtor, Mtrex, Nacc2, Nap1l4, Napg, Ncapd3, Ncoa1, Ndufa10, Ndufa9, Ndufv1, Nek1, Nkiras1, Nploc4, Nrip3, Nsmce2, Nt5m, Nudt19, Nup188, Oxr1, P2ry13, Park7, Pcnx2,
Pde4a, Pdhx, Pds5a, Pdzd2, Pex5l, Pgp, Phactr3, Phldb1, Pias4, Pigq, Pak1, Plekhh1, Plekhm2, Plp1, Polr1e, Popdc3, Ppargc1a, Ppib, Ppm1a, Ppm1e, Ppp1cb, Ppp1r1b, Ppp2r3a, Ppp2r5b, Ppp5c,
Pptc7, Prdx5, Prrt3, Psat1, Psmc1, Psme4, Ptgfrn, Purb, Rab11fip5, Rab3a, Rad23a, Ralgapa1, Rasgrp4, Rassf3, Rbm15b, Rbm3, Reep1, Relch, Rimkla, Rims1, Ripor1, Rnf122, Rnf13, Rnf220, Rtkn,
Ryr1, Scn1b, Scn8a, Sec11c, Septin4, Sgk1, Sgk2, Shroom2, Slc24a2, Slc2a6, Slc45a1, Smchd1, Snap25, Sncb, Socs5, Sort1, Sox10, Sox8, Spag4, Sparcl1, Spsb3, Srgap2, Srm, St13, St3gal6,
Stam, Star, Stard3, Rp2, Stmn2, Strbp, Sult4a1, Supv3l1, Surf1, Taldo1, Tbc1d5, Tecpr2, Timm44, Tmem25, Tmem26, Tmem98, Tnf, Tpi1, Tppp2, Trappc3, Trappc8, Treml2, Trim37, Trnp1, Tshz1,
Tsks, Ttll11, Tulp1, Ubash3b, Ube4b, Ugcg, Uggt1, Ugt1a6a, UQCRHL, Usp31, Vapb, Virma, Wdr7, Wipi1, Xab2, Ywhah, Ywhaq, Ywhaz, Zbtb42, Zdhhc9, Zfp385b, Zfp90, Zmat4, ZNF397, ZNF398

Gene set: intermediate part of THyB
